Organism: Mus musculus
Source: CellMarker 2.0
Tissue: Undefined
Condition: normal

Marker genes (20):
- Ccr3 (C-C motif chemokine receptor 3): company (PMID )
- CD193: company (PMID )
- Cd244a (CD244 molecule A): company (PMID )
- Cd24a (CD24a antigen): company (PMID )
- Cd9 (CD9 antigen): company (PMID )
- Cr2 (complement receptor 2): reported as CD35; company (PMID )
- Csf2ra (colony stimulating factor 2 receptor, alpha, low-affinity (granulocyte-macrophage)): reported as CD116; company (PMID )
- Fc-epsilon RI-alpha: company (PMID )
- Fcgr1 (Fc receptor, IgG, high affinity I): reported as CD64; company (PMID )
- Fut4 (fucosyltransferase 4): reported as CD15; company (PMID )
- IL-5R-alpha: company (PMID )
- Il3ra (interleukin 3 receptor, alpha chain): reported as CD123; company (PMID )
- Il5ra (interleukin 5 receptor, alpha): reported as CD125; company (PMID )
- Il6ra (interleukin 6 receptor, alpha): reported as CD126; company (PMID )
- Itgam (integrin alpha M): company (PMID )
- Ly6c1 (lymphocyte antigen 6 family member C1): company (PMID )
- MHC class II: company (PMID )
- Siglec-F: company (PMID )
- Siglece (sialic acid binding Ig-like lectin E): company (PMID )
- Spn (sialophorin): company (PMID )

Cell type: Eosinophil, Undefined
Cell Ontology: CL:0000771
